Relations of Homo sapiens SLC25A14 in curated interaction databases, through Pathway Commons

SLC25A14 interacts with BTN2A1 (BioGRID) [PMID 26186194, 33961781]; CACNG6 (BioGRID) [PMID 33961781]; CD3D (BioGRID) [PMID 33961781]; CD79B (IntAct/BioGRID) [PMID 28514442, 33961781]; CELF1 (IntAct) [PMID 31413325]; EDEM2 (BioGRID) [PMID 33961781]; FAM131B (BioGRID) [PMID 33961781]; GLMP (BioGRID) [PMID 33961781]; GPR12 (BioGRID) [PMID 33961781]; HS3ST4 (BioGRID) [PMID 33961781]; IMPDH1 (IntAct/BioGRID) [PMID 28514442, 33961781]; LAMP3 (IntAct/BioGRID) [PMID 28514442, 33961781]; LRRC25 (BioGRID) [PMID 33961781]; MAGEA8 (BioGRID) [PMID 33961781]; MGARP (BioGRID) [PMID 33961781]; MUC20 (IntAct/BioGRID) [PMID 28514442, 33961781]; OPRL1 (BioGRID) [PMID 33961781]; PDCD1 (BioGRID) [PMID 33961781]; PLEKHA4 (BioGRID) [PMID 31091453]; PMEL (BioGRID) [PMID 33961781]; POLR3E (IntAct/BioGRID) [PMID 28514442, 33961781]; SDF4 (BioGRID) [PMID 33961781]; SPACA1 (BioGRID) [PMID 33961781]; SPOCK2 (BioGRID) [PMID 33961781]; SV2A (BioGRID) [PMID 33961781].
SLC25A14 interacts with TMPRSS5 (BioGRID) [PMID 33961781]; TOR1AIP2 (IntAct/BioGRID) [PMID 28514442, 33961781]; UPK2 (BioGRID) [PMID 33961781]; VSIG4 (BioGRID) [PMID 26186194, 33961781]; WFDC11 (BioGRID) [PMID 33961781].